Factor: Sox10 (SRY-box transcription factor 10)
Species: Rattus norvegicus
Database: ChIP-Atlas target genes
Method: ChIP-seq peaks within 1 kb of the transcription start site, averaged over public experiments; at most 1,000 genes are listed

Genes ranked by mean peak score (1000):
Dglucy, Cmtm5, Myh14, Eif3c, Cnp, Timm10, T2, Wdpcp, Mdh1, Zcchc4, Nip7, Cog8, Polr1h, Utp3, Rpl18, Rpl27, Prcc, Mrpl21, Ighmbp2, Mrpl12, Polq, Sf3a3, Rpl3, Ube2z, Pprc1,
Ogt, Rad1, Brix1, LOC499584, Phb1, Rps26, Hexim2, Rbm48, Pex1, Dhx38, Tomm22, Dcp1a, Scrib, Aaas, Tfpt, Prpf31, Mmachc, Ccdc163, Mrpl44, Gnb2, Tmem101, Phf12, Pcid2, Cul4a, B4galt7,
Gosr1, Krr1, Rrp1, Cltc, C7h8orf76, Ncbp3, Tor1aip1, Rbm25, Proser1, Clpb, Ciao3, Npas4, Rpl37, Usp30, Ercc1, Sox10, Slc39a9, Erh, Zbtb40, Bms1, Uqcc4, Bod1, Xab2, Pet100, Pigc,
Banp, Dffa, Crebl2, Med17, Rbm34, Kctd5, Kmt5b, Cct7, Tmem115, Trub2, Coq4, Rgl2, Rnf115, Polr3c, Lrrc47, Fam149b1, Arl14ep, Adrm1, Mtmr1, Dffb, Cep104, Tbpl1, Mtf2, Timm21, Ddx23,
Dars2, Cenpl, Zc3h10, Ing4, Ndufaf5, Esf1, Cops8, Ncln, Exosc4, Mrpl30, Zfp142, Bcs1l, Stoml2, Ndufb7, Rpl34, Tufm, Brms1, Jrk, Nsa2, Gfm2, Crtc2, Htra2, Aup1, Mettl25, Ccdc59,
Aars2, Dhx8, Aqr, Atg101, Kbtbd7, Ccz1, Nudt13, Myt1, Snrpe, Rpl29, Gal3st1, Calcoco1, Mars1, Mitd1, Ifrd2, Opa1, Usp5, Cdca3, Rptor, Ndufs3, Kbtbd4, Pcbp2, Abcd4, Hibch, Zfp384,
Tmtc3, Cep290, Snx17, Eif2b4, Psmb3, Tsnaxip1, Ranbp10, Uchl5, Ro60, Gtf2h4, Ssrp1, Snrnp200, Smim5, Nudcd1, Eny2, Gps2, Rcc1l, Ints4, Lama4, Hars2, Hars1, Rpp30, Cacybp, Thap4, Rbsn,
Cstf2t, Pank4, Rpl9, Lias, Cops7a, Uqcc3, Stx16, Med6, Snrnp27, Mrps31, Nfkbil1, Atp6v1g2, Rps20, Chchd5, Polr2j, Invs, Erp44, Vipas39, Tspan11, Ahsa1, Tob2, Kdm5a, Wdr46, Pfdn6, Klhl28,
Taco1, Mettl18, Firrm, Gtpbp2, C4h2orf42, Dusp12, Vcpip1, Fyco1, Pnkd, Aamp, Psmb6, Psmb6l1, Gin1, Dync1i2, Rps17, Yipf2, Uspl1, Timm29, Zfp445, Ddx18, Pten, Psmd3, Zfp24, Dus1l, Sf3b2,
Mrpl24, Zfp148, Ndufs7, Clns1a, Zfp112, Slc35b4, Cyb5d2, Lrrc59, Palb2, Dctn5, Eif3g, Zfp189, Mrpl50, Wtap, Kdm4d, Dmac1, Cwc15, R3hdm1, Hus1, Hemk1, Ubqln4, Lamtor2, Rfc4, Pld1, Tmem33,
Vps50, Tyw2, Tfip11, Mapkapk5, Mdm4, Cd2bp2, Nprl2, Mrpl19, Cyb561d2, Zkscan1, Bub1b, Rrp8, Ilk, Hsph1, Utp23, Cwf19l2, Wdr70, Lrrc8a, Vps51, C5h1orf159, Secisbp2, Mtmr9, Ccdc90b, Xtbd1, Mrps25,
Mob4, Pex3, Adat2, Stx18, Plekha4, Dnajc11, Actr8, Atp5mc3, Zkscan5, Trim41, Chchd3, Mrpl20, Tmem160, Zfyve1, Ddx27, Tatdn3, Nsl1, Tcea2, Ift46, Gabarap, Ubr4, Mrps18c, Helq, Ahcyl2, Rps3,
Tbck, Ess2, Aimp1, C1h6orf120, Pum3, Rps7, Cxxc1, Timm22, Omg, Ddx46, Acp2, Bub3, Rangap1, Snrpd1, Ric8b, Vangl2, Rnf185, Ubac1, Tnfaip1, C16h19orf44, Ift20, Calr3, Slc33a1, M6pr, Rpp14,
Gpank1, Csnk2b, Gucd1, Styxl1, Ndufab1, Mdh2, Denr, Ist1, Nek4, Ulk2, Slx4ip, Mkks, Calm1, Akr1a1, Dynlt2, Rps14, Ndufb5, Mrpl47, Ccar2, Slc39a13, Rbbp5, Ccdc124, Vrk1, Nup153, Nmt1,
Nme1, Srsf1, Ncbp2, Josd2, Alkbh3, Armc1, Ctu1, Dhx33, Btrc, Thoc1, Slirp, Alkbh1, Pcm1, Dstyk, Gspt1, Shoc2, Cox7c, Snrpb2, Tmem129, Tacc3, Cfap410, Brf2, Zfpl1, Prrg2, Nosip,
Cdca5, Med23, Thumpd3, Stk25, Airim, C1h11orf58, Cdca8, Sympk, Foxa3, Gsk3a, Rrm1, Ndufaf1, Usp48, Mdh1b, Fra10ac1, Adnp, Phb2, Emg1, Dnajc7, Wdr53, Pex12, Wdr77, Atp5pb, Srp68, Rpl4,
Psmd6, Nol10, Trmt2a, Ranbp1, C10h17orf75, Dcaf1, Sart1, Erlec1, Ddost, Asb3, Ssbp1, Maip1, Fcf1, Zc3h6, Cpsf1, Tkfc, Ddb1, Uqcr10, Vmac, Sh2b1, Ndufa11, Ndufa10, Chordc1, Rabac1, Desi2,
Pa2g4, Ddx55, Pfdn5, Cops2, Jagn1, Lars1, Pex6, Trap1, Septin2, Rnf20, Prpf18, Ppp6c, Hdlbp, Zdhhc16, Morf4l1, Mbd1, Kcnh8, Pus10, Pex13, Cdk5, Taf9, Rpl38, Rad17, Eapp, Ak6,
Wdr24, Kif3b, Fastkd1, Clcn7, Neurl4, Ppp1r2l1, Cnot8, Rab5c, Peak1, Hmg20a, Ufd1, Ppp1r12b, Cdc45, Ugdh, Gpatch4, Fxyd3, Fam168a, Ctf1, Mrps22, Rad54l2, Cherp, Nutf2, Asb6, Ap2s1, Ncdn,
Kiaa0319l, Nsun5, Lmnb2, Txndc9, Sharpin, Ppp4r3b, Maf1, Eif5b, Ppp1r11, Rab18, Wasf1, Stau1, Cdc40, Nelfa, Atp5po, Thap11, Sfswap, Eef1akmt2, Dcph1, Pnisr, Zfyve19, Tmed2, Dnajc17, Max, Crbn,
Bfar, Nedd8, Mrps30, Igbp1, Gmpr2, Zfat, Vps72, Rpf1, Srp19, Orc5, Mphosph10, Mcee, Timmdc1, Tmem43, Chchd4, Tmco1, Nsfl1c, Pierce2, Ccpg1, Ubb, Wars1, Sirt2, Nfkbib, Isy1, Slx1b,
Ccdc174, Fen1, Zfp105, Vps25, Fam185a, Ccdc146, Zcchc8, Slc25a19, Sez6l, Ppig, Mrpl15, Cwc27, Slc38a12, Nat9, Napg, Tomm40, Thg1l, Mpp1, Gars1, Ankle2, Alg14, Ppp2r3b, Rttn, Dpy19l4, Tab1,
Ndufs2, Fsaf1, Gnpat, Fbxo38, Trmt13, Sass6, Ccp110, Tsn, Nvl, Abcf2, Smarcal1, Timm23, Serp1, Parg, Eif2a, Sec22b, Nuf2, Calm3, Wscd1, Vps52, Rps18, Kat7, Cstf1, Azi2, Ttr,
N4bp2l2, Det1, Snrnp70, Fbxw2, Vezf1, Rab1a, Ankrd40, Rbl2, Dennd6b, Adprs, Timm13, Spns1, Setdb1, Ube2j2, Skic2, Nelfe, Mettl9, Snx27, Zfp637, Tbc1d7, Fdxr, Cog2, Rps3a, Zfp418, Utp11,
Tfb2m, Hsp90b1, Polrmt, Foxj3, Smu1, Men1, Slmap, Sec13, Polr3f, Gpr108, Trmt44, Mfap1a, Tpr, Scnm1, Nkiras2, Lysmd1, Tubgcp3, Map3k11, Tssk6, Tial1, Psmd7, Psmb2, Ndufa13, Eif2s3, Vta1,
Ruvbl2, Gys1, Rpgrip1l, C2h4orf46, Fto, Etfdh, Cfap20, Zmat2, Ttc39d, Srsf7, Abt1, Dmap1, Tmbim4, Bicd2, Mrpl1, Zfp668, Nop53, Sap30bp, Recql5, Med27, Ippk, Tut1, Myoz2, Commd9, Brox,
Aida, Dad1, Atf6, Zfp518a, Rsl24d1, Rpl26, Ptpn23, Tmem186, Pmm2, Sirt6, Mtm1, Ankrd24, Ssr2, Rps21, Mterf4, Rps19bp1, Gli4, Dhx16, Yju2, Arsk, Trmu, Sec23ip, Cnot11, Cdk10, Tox4,
Terf2, Rab2b, Mcm10, Mrps23, Pigu, Ctnnbl1, Psma1, Dgat1, Wnk1, Ube2f, Metap2, Ubl7, Cdk5rap2, Rpl22, Mfsd1, Stoml1, Retsat, Parl, Elmod3, Cabin1, Ap4e1, Rpl30, Rpl11, Smn1, Prpsap1,
Pibf1, Mdc1, Fbxo46, Dis3, Wbp2, Atp5mc1, Golga7, Gle1, C11h3orf38, Rab29, Hspa5, Cdipt, Ate1, Sec24a, Sar1b, Rnf6, Pex14, Cfap298, Tma16, Rps12, C20h6orf89, Gfm1, Tcf12, Smndc1, Prkcsh,
Odad3, Rpia, C1h10orf88, Smim13, Sf3b6, Scrn3, Kat8, Gtf2h3, Eif2b1, Coq9, Cirsr, Ciapin1, Capn15, Mapk6, Uqcc6, Eif2s1, Atp6v1d, Snx12, Lrwd1, Alkbh4, Zfp143, Suco, Slc25a10, Tsnax, Gcn1,
Ubiad1, Ppil4, Creld2, Alg12, Mkrn2, Supv3l1, Cdc34, Ubr2, Supt4h1, Chfr, Aplf, Actr6, Abraxas2, Tmem222, Ddx24, Zfp513, Faf1, Snapin, Psmb7, Ndufs8, Med4, Sumf1, Pofut1, Plagl2, Ttc13,
Atp5mc2, Arv1, Bag6, Polr1b, Atg16l1, Traf7, Fzd1, Ccnt2, Vps9d1, Trappc4, Rps25, Mrm3, Gpkow, Glod4, Cdk9, Zfp35, Rps6kb2, Nop14, Iftap, Grk4, Cwc25, Cox7a2, Ybey, Trub1, Tpgs1,
Prorp, Ppp2r3c, Mcm3ap, C1qbp, Rps19l2, Ccdc17, Snw1, Ncstn, Gid8, Copa, Zfp629, Rpl23a, Mterf1, Gtf2h2, Cdk12, Rpl28, Rbm17, Ndc1, Snrpa1, Rmp24, Xpc, Lsm3, Immt, Aamdc, Xpnpep3,
St13, Lrrc51, Col11a2, Gstcd, Ndufa9, Srprb, Naa38, Lsm5, Cyb5d1, Cdk11b, Utp15, Tmem127, Psmd2, Ciao1, Ankra2, Sf3b5, Mrto4, Emc1, Zfp94, Tubd1, Rps6kb1, Eif3d, Exoc4, Ddx1, Golgb1,
Dcaf10, Chmp7, Hspa13, Zmym4, Spred1, Mrpl4, Lyrm2, Tmem250, Megf8, Eloc, Ddx49, Cope, Pigq, Dnajc19, Abhd16a, Xkr5, Edc4, Fyn, Elavl2, Tnrc18, Rpa2, Whr1, G3bp2, Dxo, Ncam1,
Mrpl3, Bet1, Pde6d, Cops7b, Cnot1, Ciao2b, Chmp6, Trak2, Sugp1, Stradb, Sdhb, Polr3b, Mau2, Eif1ad, Banf1, Ybx1, Arhgef12, Zkscan3, Rexo2, Lars2, Xrn1, Tmigd3, Eif5, Tmem147, Eya3,
Tor2a, Zfp819, Nkap, Eif4a3, Tbc1d19, Ndufv1, Hif1an, Ptrhd1, Slc9a8, Rbbp4, Prr3, Gnl1, Zbtb7a, Eif3f, Tnpo2, Zbtb17, Tmem242, Mpc2, Mdp1, Dcaf6, Cipc, Tomm7, Prkrip1, Lto1, Tmem259,
Psmc1, Fam8a1, Zmpste24, Unc50, Rpl15, Nkiras1, Mtif2, Coq6, Col9a3, Coa5, Rbm45, Mrpl48, Eif1b, Slc39a7, Rxrb, Mrpl58, Zbtb45, Dnajc16, Ttc4, Swi5, Golga2, Ccdc86, Cops9, Usp16, Mrnip,
Itgb1bp1, Gorasp2, Dpagt1, Cpsf3, Rgr, Pramef8, Kctd9, Dph5, Cdca2, Zfp263, Bloc1s6, Git1, Phf13, Nmnat1, Lzic, Poll, Nars1, Dpcd, Chpf2, Timm10b, Rpl36, Arfip2, Snip1, Sdccag8, Rrp15,
Dnali1, Cops4, Ublcp1, Nle1, Lsg1, Cradd, Trdmt1, Rpl5, Rbm39, C12h12orf43, Chchd6, Dnajc2, Aar2, Ube2g2, Rer1, Morn1, Dnajc24, Rtkn, Nsmce4a, Gtf3c4, Exd2, Ddx31, Cdk5rap1, Sox5, Plaa
